Organism: Homo sapiens
Source: miEAA, NPInter mature

microRNAs (2):
- hsa-miR-205-3p
- hsa-miR-503-5p

microRNA set: DYSF
